Structure: cyst progenitor cell
Species: Drosophila melanogaster
Database: Alliance of Genome Resources curated wild-type expression
Description: A somatic stem cell; Mother of cyst cells; Associated with the hub of the germinal center and with male germline stem cells.
Identifier: FBbt:00004933
Synonyms: CySC; somatic cyst stem cell
Parent terms: is a gonadal somatic stem cell; is a somatic cell of testis; part of germinal proliferation center

Genes expressed here (24):
- apt (apontic): (adult stage, in situ reporter) PMID:26993259; (adult stage, immunohistochemistry) PMID:26993259
- chinmo (Chronologically inappropriate morphogenesis): (adult stage, immunohistochemistry) PMID:20412771
- Diap1 (Death-associated inhibitor of apoptosis 1): (adult stage, immunohistochemistry) PMID:25941003; (spermatogenesis, immunohistochemistry) PMID:25941003
- dpp (decapentaplegic): (adult stage, RT-PCR) PMID:14973292
- dsx (doublesex): (adult stage, in situ reporter) PMID:25453558
- E(bx) (Enhancer of bithorax): (adult stage, immunohistochemistry) PMID:20569693
- eya (eyes absent): (adult stage, in situ reporter) PMID:18593558; (adult stage, in situ reporter) PMID:27546574; 1 more
- gbb (glass bottom boat): (adult stage, RT-PCR) PMID:14973292
- Inx2 (Innexin 2): (adult stage, in situ reporter) PMID:26116660; (adult stage, immunohistochemistry) PMID:26116660
- Iswi (Imitation SWI): (adult stage, immunohistochemistry) PMID:20569693
- Lam (Lamin): (spermatogenesis, immunohistochemistry) PMID:23827710; (adult stage, immunohistochemistry) PMID:23827710
- lola (longitudinals lacking): (spermatogenesis, immunohistochemistry) PMID:23159836; (adult stage, immunohistochemistry) PMID:23159836
- Madm (MLF1-adaptor molecule): (spermatogenesis, immunohistochemistry) PMID:26792023; (adult stage, immunohistochemistry) PMID:26792023
- Mgtor (Megator): (adult stage, immunohistochemistry) PMID:23827710; (spermatogenesis, immunohistochemistry) PMID:23827710
- mys (myospheroid): (adult stage, immunohistochemistry) PMID:23827710; (spermatogenesis, immunohistochemistry) PMID:23827710
- Nup153 (Nucleoporin 153kD): (spermatogenesis, immunohistochemistry) PMID:23827710; (adult stage, immunohistochemistry) PMID:23827710
- Nup98-96 (Nucleoporin 98-96kD): (adult stage, immunohistochemistry) PMID:23827710; (spermatogenesis, immunohistochemistry) PMID:23827710
- Ptp61F (Protein tyrosine phosphatase 61F): (adult stage, RNA in situ) PMID:22580161
- shv (shriveled): (adult stage, RNA in situ) PMID:27191715; (adult stage, immunohistochemistry) PMID:27191715
- Stat92E (Signal-transducer and activator of transcription protein at 92E): (spermatogenesis, immunohistochemistry) PMID:19797664; (adult stage, immunohistochemistry) PMID:19797664
- stg (string): (spermatogenesis, immunohistochemistry) PMID:18066048
- tj (traffic jam): (spermatogenesis, in situ reporter) PMID:27546574; (spermatogenesis, in situ reporter) PMID:23827710; 3 more
- zfh1 (Zn finger homeodomain 1): (spermatogenesis, immunohistochemistry) PMID:23827710; (spermatogenesis, immunohistochemistry) PMID:19797664; 8 more
- zfh2 (Zn finger homeodomain 2): (adult stage, immunohistochemistry) PMID:23419515; (spermatogenesis, immunohistochemistry) PMID:23419515
